GO term: vagina development
Species: Sus scrofa
Database: Gene Ontology annotations
Description: The reproductive developmental process whose specific outcome is the progression of the vagina over time, from its formation to the mature structure.
Identifier: GO:0060068
Parent terms: is a female genitalia development
Aspect: biological process
Evidence codes: IEA electronic annotation; ISS sequence or structural similarity

Genes annotated directly (3):
- RBP4 (retinol binding protein 4): involved in, IEA
- LRP2 (LDL receptor related protein 2): involved in, IEA; ISS
- LHX1 (LIM homeobox 1): involved in, IEA
